Organism: Homo sapiens
Source: TransmiR v3, ChIP-seq

Level 1: binding at a predicted promoter (309):
hsa-let-7a-1, hsa-let-7a-3, hsa-let-7b, hsa-let-7c, hsa-let-7d, hsa-let-7f-1, hsa-mir-101-2, hsa-mir-10395, hsa-mir-10396a, hsa-mir-10396b, hsa-mir-103a-1, hsa-mir-10401, hsa-mir-10525, hsa-mir-10526, hsa-mir-106b, hsa-mir-11401, hsa-mir-1184-1, hsa-mir-1200, hsa-mir-1208, hsa-mir-12115, hsa-mir-12118, hsa-mir-12119, hsa-mir-12122, hsa-mir-12128, hsa-mir-12133,
hsa-mir-12136, hsa-mir-1226, hsa-mir-1228, hsa-mir-1231, hsa-mir-1237, hsa-mir-1243, hsa-mir-1255a, hsa-mir-125b-1, hsa-mir-125b-2, hsa-mir-1284, hsa-mir-129-2, hsa-mir-1293, hsa-mir-1296, hsa-mir-1301, hsa-mir-1302-10, hsa-mir-1302-2, hsa-mir-1302-3, hsa-mir-1302-5, hsa-mir-1302-7, hsa-mir-1302-9, hsa-mir-137, hsa-mir-139, hsa-mir-143, hsa-mir-144, hsa-mir-145,
hsa-mir-146a, hsa-mir-146b, hsa-mir-149, hsa-mir-153-1, hsa-mir-1537, hsa-mir-1538, hsa-mir-181a-2, hsa-mir-181b-2, hsa-mir-181c, hsa-mir-181d, hsa-mir-190b, hsa-mir-1913, hsa-mir-203b, hsa-mir-219a-1, hsa-mir-22, hsa-mir-221, hsa-mir-222, hsa-mir-2392, hsa-mir-23a, hsa-mir-23b, hsa-mir-24-1, hsa-mir-24-2, hsa-mir-25, hsa-mir-2682, hsa-mir-26b,
hsa-mir-27a, hsa-mir-27b, hsa-mir-28, hsa-mir-30a, hsa-mir-3122, hsa-mir-3124, hsa-mir-3125, hsa-mir-3126, hsa-mir-3130-2, hsa-mir-3132, hsa-mir-3142, hsa-mir-3148, hsa-mir-3150b, hsa-mir-3158-1, hsa-mir-3159, hsa-mir-3160-1, hsa-mir-3174, hsa-mir-3178, hsa-mir-3183, hsa-mir-3184, hsa-mir-3188, hsa-mir-3190, hsa-mir-3191, hsa-mir-3193, hsa-mir-3194,
hsa-mir-3196, hsa-mir-3197, hsa-mir-320b-2, hsa-mir-337, hsa-mir-339, hsa-mir-33b, hsa-mir-3605, hsa-mir-3614, hsa-mir-3619, hsa-mir-3646, hsa-mir-3648-1, hsa-mir-3648-2, hsa-mir-3649, hsa-mir-3657, hsa-mir-3660, hsa-mir-3675, hsa-mir-3679, hsa-mir-3688-2, hsa-mir-3691, hsa-mir-371b, hsa-mir-378a, hsa-mir-378h, hsa-mir-3909, hsa-mir-3919, hsa-mir-3921,
hsa-mir-3926-2, hsa-mir-3927, hsa-mir-3929, hsa-mir-4252, hsa-mir-4260, hsa-mir-4271, hsa-mir-4276, hsa-mir-4284, hsa-mir-4289, hsa-mir-4290, hsa-mir-4298, hsa-mir-4304, hsa-mir-4310, hsa-mir-4326, hsa-mir-4420, hsa-mir-4425, hsa-mir-4429, hsa-mir-4434, hsa-mir-4449, hsa-mir-4451, hsa-mir-4462, hsa-mir-4464, hsa-mir-4465, hsa-mir-4472-1, hsa-mir-4492,
hsa-mir-4496, hsa-mir-449a, hsa-mir-449b, hsa-mir-449c, hsa-mir-4505, hsa-mir-451a, hsa-mir-4529, hsa-mir-4530, hsa-mir-4632, hsa-mir-4635, hsa-mir-4638, hsa-mir-4640, hsa-mir-4645, hsa-mir-4659b, hsa-mir-466, hsa-mir-4663, hsa-mir-4667, hsa-mir-4669, hsa-mir-4672, hsa-mir-4676, hsa-mir-4678, hsa-mir-4691, hsa-mir-4692, hsa-mir-4696, hsa-mir-4703,
hsa-mir-4710, hsa-mir-4712, hsa-mir-4715, hsa-mir-4732, hsa-mir-4733, hsa-mir-4736, hsa-mir-4737, hsa-mir-4746, hsa-mir-4749, hsa-mir-4758, hsa-mir-4761, hsa-mir-4763, hsa-mir-4776-2, hsa-mir-4787, hsa-mir-4793, hsa-mir-4794, hsa-mir-4796, hsa-mir-4802, hsa-mir-4803, hsa-mir-484, hsa-mir-486-1, hsa-mir-491, hsa-mir-4999, hsa-mir-5000, hsa-mir-5004,
hsa-mir-5087, hsa-mir-5186, hsa-mir-5188, hsa-mir-5191, hsa-mir-548aq, hsa-mir-548ax, hsa-mir-548c, hsa-mir-548o, hsa-mir-548s, hsa-mir-548u, hsa-mir-548v, hsa-mir-548z, hsa-mir-551a, hsa-mir-554, hsa-mir-557, hsa-mir-5590, hsa-mir-564, hsa-mir-568, hsa-mir-5684, hsa-mir-5688, hsa-mir-5689, hsa-mir-5690, hsa-mir-5696, hsa-mir-5700, hsa-mir-5706,
hsa-mir-5708, hsa-mir-582, hsa-mir-584, hsa-mir-587, hsa-mir-601, hsa-mir-603, hsa-mir-604, hsa-mir-6073, hsa-mir-6076, hsa-mir-6077, hsa-mir-6081, hsa-mir-6090, hsa-mir-612, hsa-mir-6134, hsa-mir-619, hsa-mir-621, hsa-mir-623, hsa-mir-630, hsa-mir-6504, hsa-mir-6506, hsa-mir-6510, hsa-mir-6512, hsa-mir-6513, hsa-mir-658, hsa-mir-661,
hsa-mir-663a, hsa-mir-665, hsa-mir-670, hsa-mir-6716, hsa-mir-6717, hsa-mir-6721, hsa-mir-6724-1, hsa-mir-6724-3, hsa-mir-6724-4, hsa-mir-6730, hsa-mir-6731, hsa-mir-6732, hsa-mir-6738, hsa-mir-6746, hsa-mir-6753, hsa-mir-6754, hsa-mir-6762, hsa-mir-6775, hsa-mir-6777, hsa-mir-6782, hsa-mir-6785, hsa-mir-6796, hsa-mir-6810, hsa-mir-6823, hsa-mir-6827,
hsa-mir-6835, hsa-mir-6842, hsa-mir-6847, hsa-mir-6859-2, hsa-mir-6860, hsa-mir-6874, hsa-mir-6876, hsa-mir-6883, hsa-mir-6889, hsa-mir-7-3, hsa-mir-7113, hsa-mir-7150, hsa-mir-718, hsa-mir-7844, hsa-mir-7845, hsa-mir-7846, hsa-mir-7847, hsa-mir-7850, hsa-mir-7854, hsa-mir-7973-1, hsa-mir-7973-2, hsa-mir-8066, hsa-mir-8069-1, hsa-mir-8069-2, hsa-mir-8075,
hsa-mir-8082, hsa-mir-8085, hsa-mir-8087, hsa-mir-922, hsa-mir-93, hsa-mir-938, hsa-mir-9898, hsa-mir-9986, hsa-mir-99a

Level 2: binding at a promoter supported by high-throughput data (166):
hsa-let-7a-2, hsa-mir-100, hsa-mir-103a-2, hsa-mir-1227, hsa-mir-1236, hsa-mir-1278, hsa-mir-1287, hsa-mir-1302-11, hsa-mir-1303, hsa-mir-1305, hsa-mir-1306, hsa-mir-1307, hsa-mir-130b, hsa-mir-135b, hsa-mir-182, hsa-mir-1825, hsa-mir-183, hsa-mir-1914, hsa-mir-194-1, hsa-mir-203a, hsa-mir-21, hsa-mir-2117, hsa-mir-215, hsa-mir-2278, hsa-mir-2467,
hsa-mir-29a, hsa-mir-29b-1, hsa-mir-301a, hsa-mir-301b, hsa-mir-3064, hsa-mir-30b, hsa-mir-30c-1, hsa-mir-30d, hsa-mir-30e, hsa-mir-3115, hsa-mir-3134, hsa-mir-3137, hsa-mir-3162, hsa-mir-3173, hsa-mir-3176, hsa-mir-32, hsa-mir-320a, hsa-mir-33a, hsa-mir-3618, hsa-mir-3650, hsa-mir-3662, hsa-mir-3664, hsa-mir-3684, hsa-mir-383, hsa-mir-3922,
hsa-mir-3940, hsa-mir-3945, hsa-mir-423, hsa-mir-4258, hsa-mir-4259, hsa-mir-4293, hsa-mir-4307, hsa-mir-4435-1, hsa-mir-4435-2, hsa-mir-4440, hsa-mir-4441, hsa-mir-4444-1, hsa-mir-4448, hsa-mir-4457, hsa-mir-4458, hsa-mir-4461, hsa-mir-4479, hsa-mir-4485, hsa-mir-4506, hsa-mir-4511, hsa-mir-4517, hsa-mir-454, hsa-mir-4642, hsa-mir-4646, hsa-mir-4647,
hsa-mir-4651, hsa-mir-4657, hsa-mir-4720, hsa-mir-4721, hsa-mir-4727, hsa-mir-4738, hsa-mir-4748, hsa-mir-4750, hsa-mir-4769, hsa-mir-4774, hsa-mir-4781, hsa-mir-4782, hsa-mir-4804, hsa-mir-5001, hsa-mir-5009, hsa-mir-5047, hsa-mir-5088, hsa-mir-5094, hsa-mir-544b, hsa-mir-548d-1, hsa-mir-548e, hsa-mir-558, hsa-mir-5585, hsa-mir-5587, hsa-mir-559,
hsa-mir-5692b, hsa-mir-5697, hsa-mir-5702, hsa-mir-571, hsa-mir-583, hsa-mir-586, hsa-mir-600, hsa-mir-6125, hsa-mir-6132, hsa-mir-614, hsa-mir-616, hsa-mir-636, hsa-mir-637, hsa-mir-638, hsa-mir-639, hsa-mir-640, hsa-mir-647, hsa-mir-6514, hsa-mir-6516, hsa-mir-659, hsa-mir-671, hsa-mir-6728, hsa-mir-6748, hsa-mir-6751, hsa-mir-6758,
hsa-mir-6759, hsa-mir-6766, hsa-mir-6771, hsa-mir-6772, hsa-mir-6776, hsa-mir-6786, hsa-mir-6789, hsa-mir-6791, hsa-mir-6793, hsa-mir-6799, hsa-mir-6802, hsa-mir-6803, hsa-mir-6804, hsa-mir-6806, hsa-mir-6807, hsa-mir-6816, hsa-mir-6817, hsa-mir-6831, hsa-mir-6833, hsa-mir-6843, hsa-mir-6844, hsa-mir-6848, hsa-mir-6852, hsa-mir-6853, hsa-mir-6859-1,
hsa-mir-6859-3, hsa-mir-6866, hsa-mir-6872, hsa-mir-6875, hsa-mir-6878, hsa-mir-6886, hsa-mir-6892, hsa-mir-7109, hsa-mir-711, hsa-mir-7156, hsa-mir-761, hsa-mir-762, hsa-mir-769, hsa-mir-7853, hsa-mir-937, hsa-mir-96

Transcription factor: FOSL1 (FOS like 1, AP-1 transcription factor subunit)
